Organism: Homo sapiens
Source: Harmonizome dataset CellMarker Gene-Cell Type Associations
Set type: cell type
Association: gene-cell type associations by data aggregation
Measurement: association by data aggregation

Genes (14):
- PLA2G2A (phospholipase A2 group IIA)
- LYZ (lysozyme)
- SPIB (Spi-B transcription factor)
- LCN2 (lipocalin 2)
- MUC4 (mucin 4, cell surface associated)
- CA4 (carbonic anhydrase 4)
- ITLN1 (intelectin 1)
- CA7 (carbonic anhydrase 7)
- CDK6 (cyclin dependent kinase 6)
- CLCA1 (chloride channel accessory 1)
- SOX9 (SRY-box transcription factor 9)
- FKBP1A (FKBP prolyl isomerase 1A)
- MUC2 (mucin 2, oligomeric mucus/gel-forming)
- FABP5 (fatty acid binding protein 5)

Set: Progenitor cell_Colon_Human
Progenitor cell cell from Colon tissue from Human (CL_0011026) (CellMarker)
